# Prpf18

Organism: Mus musculus
Source: miEAA, NPInter mature

microRNAs (8):
- mmu-miR-140-3p
- mmu-miR-19a-3p
- mmu-miR-19b-3p
- mmu-miR-374b-3p
- mmu-miR-376c-3p
- mmu-miR-466l-3p
- mmu-miR-6240
- mmu-miR-742-3p
